Organism: Homo sapiens
Source: Enrichr library TargetScan microRNA 2017
Set type: predicted targets of a microRNA
Resource: http://www.targetscan.org/

Genes (628):
A4GALT ABCA12 ABCD1 ABCF1 ABLIM1 ABTB2 ACAP1 ACSS3 ADAM19 ADAMTS2 ADAMTS4 ADGRA2 ADGRE2 ADGRL1 AGAP2 AKT1 ALS2CL AMZ1 ANGPTL2 ANKRD23 ANKS6 ANLN AP5Z1 APBA2 ARAP1
ARFGAP1 ARHGAP1 ARHGAP22 ARHGAP44 ARHGAP8 ARHGDIA ARHGEF18 ARHGEF9 ARID3B ARRDC5 ASB13 ASXL1 ATCAY ATG14 ATG2B ATP2A2 ATP2A3 ATP5IF1 ATP6AP1 ATP6V1C1 B4GALT5 B4GALT6 BAAT BACH2 BAD
BAHCC1 BAIAP2 BAZ2A BBLN BCL6B BCL7A BDH1 BEND4 BICRA BIRC3 BMERB1 BMF BMP1 BMP7 BMS1 BTBD7 BTN3A1 C10orf105 C1QTNF8 C20orf203 C2CD4C C2orf68 C3orf22 CACNA1C CALCOCO1
CALML3 CALML4 CAMK1 CAMKK2 CANT1 CASKIN1 CASZ1 CAV1 CBX7 CBY2 CC2D1A CCDC90B CCDC97 CCND1 CCT5 CD300E CD59 CD7 CD8B CDC42EP4 CDCA8 CDH15 CDK10 CDK5R2 CDKN2B
CDR2L CDX2 CDYL CEP170B CEP41 CFAP44 CHLSN CHM CHMP7 CHRNA4 CHRNB2 CHRNB4 CHRNE CHST11 CHST5 CIITA CIT CLCN7 CLDN19 CLYBL CMBL CMKLR1 CNIH2 COL1A1 CORO1B
CRAMP1 CRISPLD2 CRTC1 CRX CRY2 CSNK1D CTTN CYBC1 CYS1 CYTH2 DAG1 DARS2 DBH DCAF7 DCP1A DDX28 DDX42 DDX49 DEDD2 DENND4B DGCR6 DGCR6L DGKQ DHRS4 DHRS4L2
DHX15 DIDO1 DIP2A DISC1 DLG4 DMBT1 DMP1 DMTN DNAH5 DNAJB2 DNASE1L1 DPF1 DPP9 EFNB2 EIF1AX EIF3B ELAVL3 EMID1 ENGASE ENO4 ENOSF1 EPN2 EPO ERG ERLIN2
EVC EXOC2 EXOC3 EXOSC2 FABP3 FADD FADS2 FAM156A FAM156B FAM193A FAM219A FAM50A FAM53B FANCC FAT2 FBXL18 FBXW5 FGD4 FIBCD1 FJX1 FKBP5 FLT1 FLT4 FLVCR2 FLYWCH1
FMOD FOSL2 FOXK1 FOXK2 FOXL2 FOXP4 FRMD8 FUT1 FUT4 FXYD6 FZD9 G6PC1 GAL3ST2 GALNT17 GALNT18 GBP5 GCNT2 GCOM1 GDNF GGA1 GID8 GLDN GLP1R GON4L GPT2
GRB2 GRIN2A GRK3 GSG1 GTPBP1 H1-0 H1-10 H2AJ H6PD HABP2 HADHA HES2 HIC2 HIF1AN HIPK1 HIPK2 HNF1A HOXA10 HOXA11 HRH3 HS6ST1 HSPA12B HSPG2 HTR2C ICMT
ICOSLG IER5L IGFBP4 IGSF3 IL1RN IL2RA ILF3 INPPL1 INSM1 IRF6 IST1 ISX ITIH5 ITPK1 ITPKA JDP2 KALRN KANK2 KCNE1 KCNJ12 KCNJ18 KCNK10 KCNK5 KCTD21 KDM2A
KEAP1 KIAA0040 KIAA0930 KIT KLF16 KLF2 KLHDC7A KLHL12 KRT80 KSR2 KY L1CAM LAMTOR3 LDLR LDLRAD4 LENG8 LMAN2 LONRF2 LOXL2 LPCAT1 LPIN1 LRATD1 LRFN3 LRPAP1 LRRC45
LRRC4B LRRTM4 LRTM2 LSG1 LYN LYNX1 MAB21L3 MACROD1 MAFG MAP2K7 MAP3K13 MARK1 MB MBNL3 MCHR1 MDGA1 MDM4 MEGF8 MELTF METTL2B MFAP5 MICAL3 MIR1915HG MKI67 MMP2
MOCS1 MS4A15 MYCT1 NAA40 NABP2 NACC2 NANOS1 NAPA NATD1 NCAM1 NCDN NCK2 NEURL1 NEURL4 NF2 NFATC2IP NFATC4 NFIX NIBAN2 NKD1 NKX2-8 NLN NOM1 NPEPL1 NPRL3
NR2F1 NR3C2 NRIP2 NRIP3 NSG2 NSMF NTN1 NUDT8 NXPH3 ODAD3 OGDH OLFM1 OLIG1 OPA3 OPN1LW OPN1MW OPN1MW2 ORAI2 OS9 OTUB1 OXCT2 PALLD PALM PAQR4 PARP3
PARVB PARVG PCARE PCDH1 PCGF2 PCGF3 PCYOX1 PDE1A PDK2 PDLIM4 PDXP PEX26 PGAP3 PHACTR4 PHETA2 PHLDA3 PHOX2A PHYHIP PI16 PIGQ PIK3R2 PIM3 PIP5K1C PLAT PLCB3
PLPP3 PLXNA1 PMEPA1 POLDIP2 POLDIP3 POLR2M POP4 POR PPARGC1A PPARGC1B PPM1F PPP1R1B PPP2R3B PPP2R5E PREX1 PRKAA2 PRKCA PRKN PRR5-ARHGAP8 PRRG1 PRTFDC1 PSAPL1 PSME3 PTGES PTP4A2
PTPRO PTTG1IP PXN RAB14 RAB36 RAB8A RALGPS1 RAMP3 RASSF2 RASSF7 RBM19 RBM33 RBPJL RBPMS2 RESF1 RET REV1 REXO1 REXO1L1P RGL4 RHBDL3 RHOB RIMS4 RIT1 RNF215
RNF224 RNF44 RPS6KL1 RRS1 RSPO3 RTEL1 RTN1 RTN4RL1 RXRA S100A7A S1PR3 S1PR4 SARM1 SCARA3 SCARB2 SCN5A SCNN1D SDF4 SDK2 SEC16B SECTM1 SEMA4G SEPTIN9 SERPINF2 SH3BP5L
SH3PXD2B SHC3 SHISA9 SHISAL1 SIK1 SIN3B SIRAL2 SIRPB2 SIVA1 SLC11A1 SLC12A3 SLC25A22 SLC35E2A SLC35E2B SLC36A1 SLC6A17 SLC6A19 SLC7A1 SLC7A5 SLC7A6 SLIT1 SLMAP SMAD4 SMCR8 SMPD3
SNAI3 SNAPC5 SNED1 SNX22 SORCS2 SOX1 SPATC1 SPEG SPEN SPI1 SPN SPPL2B SPRED2 SRD5A1 SRD5A2 SRGAP2 SRSF8 SSTR5 SSU72 ST3GAL2 STARD10 STC2 STK4 STK40 STON1
STUM STX1B STX2 SYN2 SYNGAP1 SYNRG SYT12 TACC1 TADA3 TBC1D20 TBC1D24 TBX10 TCIM TEAD1 TECPR1 TEKT3 TFAP2B TFF2 THAP3 TICAM2 TIMM13 TIMP2 TLE3 TMED7-TICAM2 TMEM105
TMEM121 TMEM176A TMEM184B TMEM201 TMEM222 TMEM38A TMPRSS13 TNRC6A TNRC6B TNRC6C TOM1L2 TOMM40 TOR1B TPD52L2 TPSAB1 TPSB2 TRAF3 TRAPPC10 TRIM11 TRIM50 TRIM9 TRMT61A TSC22D1 TSEN54 TSHZ3
TSPAN3 TTC28 TTC38 TTLL11 TTLL12 TTPAL TUFT1 TWF2 TYW5 UBE2H UBE2L3 UNC13A UNC5A UNK UPF1 UPK1B UROC1 USP12 USP42 VASP VIPR2 VSTM2L WDR76 WDR81 WNT6
WSCD1 WWP2 XPC XPNPEP3 YIPF1 YPEL1 ZBED3 ZBTB14 ZBTB17 ZBTB43 ZDHHC14 ZFP41 ZIC5 ZMAT5 ZNF282 ZNF320 ZNF346 ZNF512B ZNF564 ZNF592 ZNF695 ZNF711 ZNF747 ZNF827 ZNF853
ZNF862 ZYG11B ZZEF1

Gene set: hsa-miR-4783-3p
